Organism: Schizosaccharomyces pombe
Source: Gene Ontology annotations
Aspect: molecular function
Evidence codes: IBA biological aspect of ancestor; IEA electronic annotation; ISS sequence or structural similarity

Genes annotated directly (1):
- tsr3 (SSU-rRNA maturation protein Tsr3): enables, IEA; ISS; IBA

GO term: rRNA small subunit aminocarboxypropyltransferase activity
Catalysis of the reaction: N1-methylpseudouridine in small subunit rRNA + S-adenosyl-L-methionine = H+ + N1-methyl-N3-[(3S)-3-amino-3-carboxypropyl]pseudouridine in small subunit rRNA + S-methyl-5'-thioadenosine.
Identifier: GO:0106388
Parent terms: is a transferase activity, transferring alkyl or aryl (other than methyl) groups; is a catalytic activity, acting on a rRNA
